Disease: Tremor, Semirhythmic
Species: Homo sapiens
Database: DisGeNET, curated associations
UMLS: C0751565
Class: Finding

Associated genes (9):
- ACHE (acetylcholinesterase (Yt blood group)): score 0.30; CTD; 1 papers
- ADORA2A (adenosine A2a receptor): score 0.30; CTD; 1 papers
- ADRB2 (adrenoceptor beta 2): score 0.30; CTD; 4 papers
- ATP7A (ATPase copper transporting alpha): score 0.30; CTD; 1 papers
- CHRM4 (cholinergic receptor muscarinic 4): score 0.30; CTD; 1 papers
- CYP2D6 (cytochrome P450 family 2 subfamily D member 6 (gene/pseudogene)): score 0.30; CTD; 1 papers
- HTR1A (5-hydroxytryptamine receptor 1A): score 0.30; CTD; 1 papers
- SCN8A (sodium voltage-gated channel alpha subunit 8): score 0.30; CTD; 1 papers
- TRH (thyrotropin releasing hormone): score 0.30; CTD; 2 papers
